Gene set: Homozygous alpha thalassemia
Species: Homo sapiens
Database: Enrichr library DisGeNET
Set type: genes associated with a disease
Resource: https://www.disgenet.org

Genes (15):
AP5Z1, COL9A1, COL9A2, COL9A3, COMP, HBA1, HBA2, HBFQTL2, HBG2, HBZ, HP, OR10A4, PSMA5, SCN8A, SEA
